Organism: Mus musculus
Source: miEAA, GO Annotations indirect mature

microRNAs (49):
- mmu-miR-340-5p
- mmu-miR-665-3p
- mmu-miR-3089-5p
- mmu-miR-30e-5p
- mmu-miR-19b-3p
- mmu-miR-26a-5p
- mmu-miR-140-5p
- mmu-miR-152-3p
- mmu-miR-1930-5p
- mmu-miR-9-5p
- mmu-miR-148a-3p
- mmu-miR-7a-1-3p
- mmu-miR-758-3p
- mmu-miR-425-5p
- mmu-miR-21a-3p
- mmu-miR-7b-5p
- mmu-miR-1195
- mmu-miR-34b-5p
- mmu-miR-149-5p
- mmu-miR-3065-5p
- mmu-miR-450b-3p
- mmu-miR-186-5p
- mmu-miR-674-5p
- mmu-miR-324-3p
- mmu-miR-3473d
- mmu-miR-7a-5p
- mmu-miR-136-5p
- mmu-miR-541-5p
- mmu-miR-3473c
- mmu-miR-1933-3p
- mmu-miR-181a-5p
- mmu-miR-1960
- mmu-let-7b-5p
- mmu-miR-297a-5p
- mmu-miR-301b-3p
- mmu-miR-7a-2-3p
- mmu-miR-15a-5p
- mmu-miR-148b-3p
- mmu-miR-362-5p
- mmu-miR-5135
- mmu-miR-223-3p
- mmu-miR-615-5p
- mmu-miR-804
- mmu-miR-1927
- mmu-miR-5098
- mmu-miR-706
- mmu-miR-17-5p
- mmu-miR-3103-3p
- mmu-miR-582-5p

microRNA set: membrane organization (GO:0061024)
